Organism: Sus scrofa
Source: Gene Ontology annotations
Aspect: biological process
Evidence codes: IEA electronic annotation

Genes annotated directly: involved in, IEA (5):
CDON, FES, METTL1, SFRP1, VDR

Further genes annotated to more specific terms (2):
NCOA3, PIM1

GO term: cellular response to vitamin D
Any process that results in a change in state or activity of a cell (in terms of movement, secretion, enzyme production, gene expression, etc.) as a result of a vitamin D stimulus.
Identifier: GO:0071305
Synonyms: cellular response to calciferol
Parent terms: is a response to vitamin D; is a cellular response to vitamin; is a cellular response to lipid; is a cellular response to oxygen-containing compound
Child terms with annotated genes: vitamin D receptor signaling pathway (3)
